adenyl ribonucleotide binding
Canis lupus familiaris, Gene Ontology annotations

Binding to an adenyl ribonucleotide, any compound consisting of adenosine esterified with (ortho)phosphate or an oligophosphate at any hydroxyl group on the ribose moiety.

Identifier: GO:0032559
Parent terms: is a adenyl nucleotide binding; is a purine ribonucleotide binding
Child terms with annotated genes: ATP binding (1224); AMP binding (12); cAMP binding (15); ADP binding (22); 3'-phosphoadenosine 5'-phosphosulfate binding (2)
Aspect: molecular function
Further genes annotated only to more specific terms: 1246
Evidence codes: IEA electronic annotation

Genes annotated directly (2):
- ATP5F1A (ATP synthase F1 subunit alpha): enables, IEA
- LOC119867101 (ATP synthase subunit alpha, mitochondrial-like): enables, IEA
